XPO7 (Homo sapiens): relations recorded in curated interaction databases

XPO7 interacts with AKAP1 (BioGRID) [PMID 34079125]; AP2B1 (BioGRID) [PMID 22863883]; APLNR (IntAct/BioGRID) [PMID 28514442, 33961781]; ARHGAP1 (IntAct) [PMID 29748336]; ARL4D (BioGRID) [PMID 35844135]; AVPR2 (BioGRID) [PMID 33961781]; B3GNT8 (BioGRID) [PMID 33961781]; BICD2 (BioGRID) [PMID 35831314]; BRD4 (BioGRID) [PMID 32416067]; BRF2 (IntAct/BioGRID) [PMID 17353931]; BSG (IntAct/BioGRID) [PMID 26186194, 28514442, 33961781]; BTNL9 (BioGRID) [PMID 33961781]; C3orf18 (BioGRID) [PMID 33961781]; CARM1 (BioGRID) [PMID 22863883]; CARS1 (BioGRID) [PMID 22863883]; CCDC22 (BioGRID) [PMID 26344197]; CCDC8 (BioGRID) [PMID 24711643]; CD274 (IntAct/BioGRID) [PMID 26186194, 28514442, 32941674, 33961781]; CD70 (IntAct/BioGRID) [PMID 28514442, 33961781]; CD80 (BioGRID) [PMID 33961781]; CDHR5 (IntAct/BioGRID) [PMID 28514442, 33961781]; CFTR (IntAct) [PMID 36012204]; CHRM4 (IntAct/BioGRID) [PMID 28514442, 33961781]; CIAO1 (BioGRID) [PMID 37689310]; CLN6 (IntAct) [PMID 30177828].
XPO7 interacts with COIL (BioGRID) [PMID 34079125]; COMMD9 (BioGRID) [PMID 26344197]; COMTD1 (BioGRID) [PMID 33961781]; CSAG1 (IntAct) [PMID 32761762]; CSAG2 (IntAct) [PMID 32761762]; CSAG3 (IntAct) [PMID 32761762]; CTNNA1 (BioGRID) [PMID 22863883]; CUL3 (BioGRID) [PMID 35563538]; CUTC (IntAct/BioGRID) [PMID 29748336, 35271311]; CYB5B (BioGRID) [PMID 33961781]; DAXX (IntAct/BioGRID) [PMID 26496610]; DDX19B (IntAct/BioGRID/HPRD) [PMID 16169070]; DLK2 (IntAct/BioGRID) [PMID 28514442, 33961781]; DNAJB1 (BioGRID) [PMID 22863883]; DPYSL2 (BioGRID) [PMID 22863883]; DYRK1A (BioGRID) [PMID 31024071]; EDNRB (IntAct/BioGRID) [PMID 28514442, 33961781]; EFNA4 (BioGRID) [PMID 33961781]; EGFR (BioGRID) [PMID 23956138, 24797263]; EIF4B (BioGRID) [PMID 22863883]; EIF4G1 (BioGRID) [PMID 24248602]; EIF5A (BioGRID) [PMID 35831314]; ENO1 (BioGRID) [PMID 22658674]; ESR2 (BioGRID) [PMID 29509190]; FAF1 (BioGRID) [PMID 22863883].
XPO7 interacts with FAM234A (BioGRID) [PMID 33961781]; FFAR1 (BioGRID) [PMID 33961781]; FOXB1 (BioGRID) [PMID 25609649]; FOXI2 (IntAct/BioGRID) [PMID 25609649]; FPR1 (BioGRID) [PMID 33961781]; FXYD3 (BioGRID) [PMID 33961781]; FXYD6 (BioGRID) [PMID 33961781]; FZD10 (IntAct/BioGRID) [PMID 28514442, 33961781]; G6PD (BioGRID) [PMID 35831314]; GARS1 (BioGRID) [PMID 22863883]; GART (BioGRID) [PMID 22863883]; GFPT1 (BioGRID) [PMID 22863883]; GPR17 (BioGRID) [PMID 33961781]; GPR182 (BioGRID) [PMID 33961781]; GPR45 (BioGRID) [PMID 33961781]; GSTK1 (IntAct) [PMID 17353931]; GYPA (BioGRID) [PMID 33961781]; H4C1 (BioGRID) [PMID 22863883]; H4C11 (BioGRID) [PMID 22863883]; H4C12 (BioGRID) [PMID 22863883]; H4C13 (BioGRID) [PMID 22863883]; H4C14 (BioGRID) [PMID 22863883]; H4C15 (BioGRID) [PMID 22863883]; H4C16 (BioGRID) [PMID 22863883]; H4C2 (BioGRID) [PMID 22863883].
XPO7 interacts with H4C3 (BioGRID) [PMID 22863883]; H4C4 (BioGRID) [PMID 22863883]; H4C5 (BioGRID) [PMID 22863883]; H4C6 (BioGRID) [PMID 22863883]; H4C8 (BioGRID) [PMID 22863883]; H4C9 (BioGRID) [PMID 22863883]; HAT1 (IntAct) [PMID 29748336]; HCRTR2 (BioGRID) [PMID 33961781]; HCST (BioGRID) [PMID 33961781]; HDAC8 (IntAct) [PMID 29748336]; HIRIP3 (BioGRID) [PMID 22863883]; HMBS (IntAct) [PMID 29748336]; HNRNPL (BioGRID) [PMID 28611215]; HRAS (IntAct/BioGRID) [PMID 34591612]; HSD17B13 (BioGRID) [PMID 33961781]; HSPA1A (BioGRID) [PMID 32687490]; HSPA1B (BioGRID) [PMID 32687490]; HSPA7 (BioGRID) [PMID 32687490]; HSPH1 (BioGRID) [PMID 22863883]; HTR2C (IntAct/BioGRID) [PMID 28514442, 33961781]; IFITM5 (BioGRID) [PMID 33961781]; IFT20 (BioGRID) [PMID 33961781]; IKBKG (IntAct) [PMID 14743216]; ILK (IntAct) [PMID 17353931]; JMJD6 (BioGRID) [PMID 22863883].
XPO7 interacts with LMBR1L (BioGRID) [PMID 31073040]; LRRC25 (BioGRID) [PMID 33961781]; LRRK2 (IntAct) [PMID 31046837]; LYPD3 (IntAct/BioGRID) [PMID 26186194, 28514442, 33961781]; LYRM7 (BioGRID) [PMID 35831314]; MAP7 (BioGRID) [PMID 33961781]; MAPK9 (IntAct/BioGRID/HPRD) [PMID 16169070]; MAPT (IntAct) [PMID 35063084]; MAS1 (IntAct/BioGRID) [PMID 28514442, 33961781]; MFSD4A (BioGRID) [PMID 33961781]; MOV10 (BioGRID) [PMID 22658674]; MYC (IntAct) [PMID 17353931]; NAMPT (IntAct) [PMID 29748336]; NARS1 (BioGRID) [PMID 22863883]; NPHP1 (IntAct/BioGRID) [PMID 26638075]; NPTN (BioGRID) [PMID 33961781]; NT5E (IntAct/BioGRID) [PMID 26186194, 28514442, 33961781]; NTRK1 (BioGRID) [PMID 25921289]; NUP107 (BioGRID) [PMID 35831314]; NUP133 (BioGRID) [PMID 35831314]; NUP153 (BioGRID/HPRD) [PMID 11024021, 35831314]; NUP160 (BioGRID) [PMID 35831314]; NUP205 (BioGRID) [PMID 35831314]; NUP62 (BioGRID) [PMID 35831314]; NUP88 (BioGRID) [PMID 35831314].
XPO7 interacts with NUP93 (BioGRID) [PMID 35831314]; NUP98 (BioGRID) [PMID 35831314]; NXF1 (BioGRID) [PMID 22658674]; OGA (IntAct) [PMID 29748336]; OPALIN (BioGRID) [PMID 33961781]; OPRM1 (IntAct/BioGRID) [PMID 28514442, 33961781]; OSBP (BioGRID) [PMID 22863883]; PACC1 (IntAct/BioGRID) [PMID 28514442, 33961781]; PDCD1 (IntAct/BioGRID) [PMID 28514442, 33961781]; PDPK1 (IntAct/BioGRID) [PMID 21900206]; PEX3 (BioGRID) [PMID 34079125]; PLD6 (BioGRID) [PMID 35007762]; PLEKHA4 (BioGRID) [PMID 31091453]; PLOD2 (BioGRID) [PMID 22863883]; POLK (BioGRID) [PMID 24038355]; POLR1G (BioGRID) [PMID 34079125]; PPM1G (BioGRID) [PMID 22863883]; PRMT3 (BioGRID) [PMID 22863883]; PROKR1 (BioGRID) [PMID 33961781]; PTP4A3 (IntAct/BioGRID) [PMID 17353931]; RAB5IF (IntAct/BioGRID) [PMID 17353931]; RAE1 (BioGRID) [PMID 35831314]; RAN (IntAct/BioGRID) [PMID 11024021, 29748336, 32296183]; RANBP1 (BioGRID) [PMID 35271311]; RANBP17 (BioGRID) [PMID 33961781, 35271311].
XPO7 interacts with RANBP2 (BioGRID) [PMID 35831314]; RANBP3 (BioGRID) [PMID 22863883]; RBBP7 (BioGRID) [PMID 37689310]; RNF4 (BioGRID) [PMID 29180619]; RO60 (BioGRID) [PMID 22863883]; RP2 (IntAct/BioGRID) [PMID 26186194, 28514442, 33961781]; SAMHD1 (BioGRID) [PMID 22863883]; SCARA3 (IntAct/BioGRID) [PMID 26186194, 28514442, 33961781]; SCN2B (IntAct/BioGRID) [PMID 26186194, 28514442, 33961781]; SEC23A (BioGRID) [PMID 22863883]; SEC24C (BioGRID) [PMID 22863883]; SEPHS1 (BioGRID) [PMID 22939629]; SF1 (BioGRID) [PMID 22863883]; SH3GLB1 (BioGRID) [PMID 26344197]; SIRT7 (BioGRID) [PMID 22586326]; SLC39A9 (IntAct/BioGRID) [PMID 28514442, 33961781]; SMUG1 (IntAct) [PMID 29748336]; TAB1 (IntAct/BioGRID) [PMID 21900206]; THUMPD3 (BioGRID) [PMID 22863883]; TIPARP (BioGRID) [PMID 35439318]; TLK1 (BioGRID) [PMID 22939629]; TLK2 (BioGRID) [PMID 22939629]; TMEM108 (IntAct/BioGRID) [PMID 28514442, 33961781]; TMEM154 (BioGRID) [PMID 33961781]; TPR (BioGRID) [PMID 35831314].
XPO7 interacts with TRIM23 (BioGRID) [PMID 35844135]; TRIM25 (BioGRID) [PMID 29117863]; TRIM67 (BioGRID) [PMID 36215168]; TRMT1 (BioGRID) [PMID 35831314]; TSC22D1 (IntAct) [PMID 17353931]; TSPAN8 (BioGRID) [PMID 33961781]; TTC1 (BioGRID) [PMID 22863883]; UBA1 (BioGRID) [PMID 35831314]; UBE2I (BioGRID) [PMID 22939629]; USO1 (IntAct/BioGRID) [PMID 25416956, 32296183]; USP11 (BioGRID) [PMID 22863883]; USP14 (BioGRID) [PMID 22939629, 26344197]; VASN (IntAct/BioGRID) [PMID 28514442, 33961781]; VIPR2 (IntAct/BioGRID) [PMID 28514442, 33961781]; VIRMA (BioGRID) [PMID 29507755]; VPS26C (BioGRID) [PMID 26344197]; VPS37B (BioGRID) [PMID 22939629]; VSIG1 (IntAct/BioGRID) [PMID 28514442, 33961781]; VSIG2 (IntAct/BioGRID) [PMID 26186194, 28514442, 33961781]; VSTM1 (BioGRID) [PMID 33961781]; XPO1 (BioGRID) [PMID 22939629, 26344197]; XPOT (BioGRID/HPRD) [PMID 11024021, 35831314]; XRN2 (BioGRID) [PMID 22939629]; ZNF330 (BioGRID) [PMID 34079125]; ZNF598 (BioGRID) [PMID 28685749].
XPO7 interacts with ZRANB1 (BioGRID) [PMID 35944360].